microRNA set: nuclease activity (GO:0004518)
Species: Homo sapiens
Database: miEAA, GO Annotations indirect mature

microRNAs (244):
hsa-let-7a-5p, hsa-let-7b-5p, hsa-let-7c-5p, hsa-let-7d-5p, hsa-let-7e-5p, hsa-let-7f-5p, hsa-let-7g-5p, hsa-let-7i-5p, hsa-miR-1-3p, hsa-miR-10a-5p, hsa-miR-1199-3p, hsa-miR-1200, hsa-miR-1224-5p, hsa-miR-122b-3p, hsa-miR-124-3p, hsa-miR-125a-3p, hsa-miR-1260a, hsa-miR-1267, hsa-miR-1288-5p, hsa-miR-129-5p, hsa-miR-1292-5p, hsa-miR-1295b-3p, hsa-miR-1296-3p, hsa-miR-1304-5p, hsa-miR-130b-5p,
hsa-miR-132-3p, hsa-miR-1470, hsa-miR-15a-3p, hsa-miR-16-5p, hsa-miR-1827, hsa-miR-184, hsa-miR-185-5p, hsa-miR-186-5p, hsa-miR-18a-3p, hsa-miR-18b-3p, hsa-miR-192-5p, hsa-miR-1976, hsa-miR-198, hsa-miR-202-3p, hsa-miR-203b-3p, hsa-miR-21-3p, hsa-miR-210-3p, hsa-miR-2110, hsa-miR-215-5p, hsa-miR-23a-5p, hsa-miR-23b-5p, hsa-miR-24-3p, hsa-miR-26a-1-3p, hsa-miR-26a-2-3p, hsa-miR-26b-5p,
hsa-miR-30a-5p, hsa-miR-30b-5p, hsa-miR-30c-5p, hsa-miR-30d-5p, hsa-miR-30e-5p, hsa-miR-3121-3p, hsa-miR-3124-3p, hsa-miR-3150b-3p, hsa-miR-3157-3p, hsa-miR-3164, hsa-miR-3175, hsa-miR-3178, hsa-miR-3183, hsa-miR-33a-3p, hsa-miR-342-5p, hsa-miR-34a-5p, hsa-miR-361-5p, hsa-miR-3613-3p, hsa-miR-3667-3p, hsa-miR-367-5p, hsa-miR-373-3p, hsa-miR-375-3p, hsa-miR-376a-2-5p, hsa-miR-377-3p, hsa-miR-378a-5p,
hsa-miR-3915, hsa-miR-3925-5p, hsa-miR-3929, hsa-miR-3934-5p, hsa-miR-4270, hsa-miR-4271, hsa-miR-4279, hsa-miR-4284, hsa-miR-4306, hsa-miR-431-5p, hsa-miR-4324, hsa-miR-4326, hsa-miR-4421, hsa-miR-4434, hsa-miR-4441, hsa-miR-4446-5p, hsa-miR-4458, hsa-miR-4469, hsa-miR-4477a, hsa-miR-4478, hsa-miR-4481, hsa-miR-4486, hsa-miR-4500, hsa-miR-4510, hsa-miR-4516,
hsa-miR-4633-3p, hsa-miR-4635, hsa-miR-4644, hsa-miR-4649-3p, hsa-miR-4649-5p, hsa-miR-4667-3p, hsa-miR-4680-5p, hsa-miR-4684-5p, hsa-miR-4685-5p, hsa-miR-4689, hsa-miR-4691-5p, hsa-miR-4717-5p, hsa-miR-4722-3p, hsa-miR-4722-5p, hsa-miR-4723-3p, hsa-miR-4723-5p, hsa-miR-4725-3p, hsa-miR-4745-5p, hsa-miR-4753-3p, hsa-miR-4755-5p, hsa-miR-4757-5p, hsa-miR-4762-5p, hsa-miR-4768-3p, hsa-miR-4784, hsa-miR-4793-3p,
hsa-miR-485-5p, hsa-miR-491-5p, hsa-miR-498-5p, hsa-miR-5006-3p, hsa-miR-5009-3p, hsa-miR-506-5p, hsa-miR-507, hsa-miR-508-5p, hsa-miR-521, hsa-miR-526b-5p, hsa-miR-544b, hsa-miR-548ac, hsa-miR-548ae-3p, hsa-miR-548ah-3p, hsa-miR-548aj-3p, hsa-miR-548am-3p, hsa-miR-548an, hsa-miR-548aq-3p, hsa-miR-548bb-3p, hsa-miR-548c-3p, hsa-miR-548d-3p, hsa-miR-548h-3p, hsa-miR-548j-3p, hsa-miR-548x-3p, hsa-miR-548z,
hsa-miR-557, hsa-miR-5698, hsa-miR-5699-3p, hsa-miR-5701, hsa-miR-5703, hsa-miR-5704, hsa-miR-574-5p, hsa-miR-578, hsa-miR-606, hsa-miR-6077, hsa-miR-6127, hsa-miR-6129, hsa-miR-6130, hsa-miR-6133, hsa-miR-627-3p, hsa-miR-628-5p, hsa-miR-640, hsa-miR-642a-5p, hsa-miR-6499-5p, hsa-miR-6500-5p, hsa-miR-6512-3p, hsa-miR-6512-5p, hsa-miR-660-3p, hsa-miR-661, hsa-miR-665,
hsa-miR-6720-5p, hsa-miR-6727-3p, hsa-miR-6729-5p, hsa-miR-6731-3p, hsa-miR-6731-5p, hsa-miR-6734-3p, hsa-miR-6744-3p, hsa-miR-6747-3p, hsa-miR-6749-3p, hsa-miR-6754-5p, hsa-miR-6756-3p, hsa-miR-6760-5p, hsa-miR-6769b-3p, hsa-miR-6770-5p, hsa-miR-6780a-3p, hsa-miR-6780b-5p, hsa-miR-6790-3p, hsa-miR-6791-3p, hsa-miR-6792-3p, hsa-miR-6795-5p, hsa-miR-6796-3p, hsa-miR-6808-5p, hsa-miR-6817-3p, hsa-miR-6820-3p, hsa-miR-6821-3p,
hsa-miR-6829-3p, hsa-miR-6837-5p, hsa-miR-6845-3p, hsa-miR-6849-3p, hsa-miR-6858-5p, hsa-miR-6867-5p, hsa-miR-6869-5p, hsa-miR-6870-5p, hsa-miR-6873-3p, hsa-miR-6873-5p, hsa-miR-6874-5p, hsa-miR-6878-3p, hsa-miR-6878-5p, hsa-miR-6881-3p, hsa-miR-6884-5p, hsa-miR-6887-5p, hsa-miR-6888-5p, hsa-miR-6893-5p, hsa-miR-7110-3p, hsa-miR-7111-3p, hsa-miR-7111-5p, hsa-miR-7113-5p, hsa-miR-7158-3p, hsa-miR-7160-5p, hsa-miR-7162-3p,
hsa-miR-760, hsa-miR-764, hsa-miR-766-3p, hsa-miR-7703, hsa-miR-7855-5p, hsa-miR-7977, hsa-miR-8055, hsa-miR-8085, hsa-miR-8485, hsa-miR-877-3p, hsa-miR-892c-5p, hsa-miR-9-5p, hsa-miR-93-5p, hsa-miR-939-3p, hsa-miR-940, hsa-miR-98-5p, hsa-miR-99a-3p, hsa-miR-99a-5p, hsa-miR-99b-3p
